Organism: Caenorhabditis elegans
Source: Alliance of Genome Resources curated wild-type expression

Genes expressed here (6):
- pig-1 (Maternal embryonic leucine zipper kinase): (Nematoda Life Stage, in situ reporter) PMID:16774992
- mig-2 (Ras-related C3 botulinum toxin substrate 1;Signal recognition particle protein): (Nematoda Life Stage, in situ reporter) PMID:9298900
- cam-1 (Tyrosine-protein kinase receptor cam-1): (Nematoda Life Stage, in situ reporter) PMID:10476968
- egl-46 (Transcription factor egl-46): (Nematoda Life Stage, in situ reporter) PMID:11274062
- unc-40 (Netrin receptor unc-40): (Nematoda Life Stage, in situ reporter) PMID:8861903
- toe-2 (Target of ERK kinase mpk-1): (Nematoda Life Stage, in situ reporter) PMID:24961802

Structure: QR.aa
post-embryonic cell of pedigree QR.aa
Identifier: WBbt:0007280
Parent terms: is a apoptotic cell; is a post-embryonic cell
